Hypodontia X-linked
Homo sapiens, Enrichr library Rare Diseases GeneRIF ARCHS4 Predictions

Set type: genes associated with a disease
Resource: https://www.ncbi.nlm.nih.gov/gene/about-generif

Genes (200):
ABCA7, ABCC6P1, ABCD1, ABHD17A, ADAM8, AGFG2, AGT, AHSG, AMDHD2, ANAPC2, ANGPTL6, APOB, APOH, ARAP1, ARHGAP27, ARHGAP30, ARHGAP45, ARHGEF1, ARHGEF18, ARID5A, ASGR1, ASGR2, ATP13A1, ATXN2L, AXIN1,
AXIN2, BAX, BPIFB2, C20orf204, CAPN1, CARD11, CARM1, CARMIL2, CCDC88B, CD48, CD70, CD79A, CER1, CMTR1, CORO1A, CRTC2, CSK, CSNK1G2, CTDSP1, CYBA, CYP26A1, CYTH1, DCAF15, DENND1C, DHRS2,
DNM2, DUSP9, EBI3, EHBP1L1, ELL, EML3, EML4, EPOP, F2, F5, FBRS, FCER2, FGFR4, FMNL1, FRMD8, GAK, GMIP, GPC3, GPSM3, GRK2, GRK6, H2BC12, H3P4, HLA-A, HLA-B,
HLA-DQB1, HLA-H, IGFBP1, IGHV3OR16-9, IKBKGP1, IL16, IL21R, IRF5, ISY1-RAB43, ITGB4, ITIH2, ITIH3, KHNYN, KIAA2013, KLF13, LRCH4, LRP10, LRP5, LSP1, LSR, MAGEB17, MAP4K1, MATN3, MED25, MEPCE,
MINK1, MKNK2, MLLT6, MOB3A, MOGS, MST1P2, MYO1G, NBEAL2, NCF1, NCF1B, NCF1C, NDOR1, NFKB2, NLRC5, NOMO2, NOP9, NOTUM, NUP210, OGFR, ORMDL3, PACS1, PARP10, PBX2, PBXIP1, PCBP1,
PCNX3, PCYT2, PHRF1, PIK3CD, PIK3R5, PIK3R6, POR, PPAN-P2RY11, PPP6R1, PRAG1, PRKCD, PRKD2, PRMT2IP, PTPN6, R3HDM4, RAB17, RAB35, RAB43, RASA3, RASAL3, RELB, REXO1, RHOG, RNASET2, RNF43,
RP11-330H6.5, RP11-490H24.5, RRBP1, SBNO2, SEMA4A, SEMA4G, SEPTIN9, SERPINA5, SERPIND1, SERPINF2, SH3BP1, SHKBP1, SIPA1, SLC12A9, SLC17A9, ST6GAL1, STAT6, STK40, STXBP2, SUN2, SYNGR2, SYVN1, TCIRG1, TF, TFEB,
TGFB1, TMC6, TMC8, TMEM259, TMEM63A, TNFRSF13B, TNFRSF14, TNIP1, TOR4A, TRABD, TRAPPC14, TRIM25, TSPAN33, TXNDC11, TYK2, UBALD2, UNC93B1, UPF1, VASP, WAS, WDR81, XAB2, XXBAC-BPG246D15.9, ZNF316, ZNF865
